# resistance to ketoconazole

Organism: Schizosaccharomyces pombe
Source: PomBase single-locus phenotype annotations

An increased chemical resistance phenotype observed in the vegetative growth phase of the life cycle in which cells grow in the presence of a higher concentration of ketoconazole than normal.

Genes whose perturbation gives this phenotype (1):
- oca3 (TPR repeat-containing protein Oca3): oca3delta (deletion, microscopy) PMID:40124504

Identifier: FYPO:0008409
Parent terms: is a increased resistance to chemical during vegetative growth
